GOMF_SIGNALING_RECEPTOR_REGULATOR_ACTIVITY
Mus musculus, MSigDB 2026.2.Mm, GO molecular function

signaling receptor regulator activity

Exact source: GO:0030545

Members (655):
Pgf Fgf10 Fn1 Inhbc Pglyrp1 Nrg4 Tslp Mrap2 Ambn Raet1d Gpnmb Esp31 Wnt7a Prkce Defb6 Ulbp1 Sfrp2 Tnfsf10 Bmp8b Efnb2 Alkbh1 Dkkl1 Ifng Pate1 Wnt4
Igf2 Gast Slurp2 Tnfsf11 Emilin1 Reg2 Hamp2 Epha7 Fgf8 Cxcl12 Tafa4 Il1b Il6st H2-K1 Tnf Clec2h Adipoq Ccl24 Tnfsf13b Cxcl15 Pecam1 Mill2 Icosl Sst Lgals9
Prl8a2 Ccl1 Ang4 Prl3d2 Gdf15 Btc Gdf3 Lama5 AI182371 Nts Wnt16 Adm2 Ihh Amelx C1qtnf5 Epo Jag2 Npy Dpp4 Rabep1 Prl3a1 Ccl19 Cd274 Wnt2b Rln1
Apln Il2 Ang2 Sema3a Stc2 Wnt7b Sema6b Gdf5 Igfbp2 Defb4 Nrg2 Prl8a6 Lta Cdc42ep2 Cdnf Sema3e Ifna5 Cbln1 Il36g Gm28040 Cxcl17 Ptk2b Il5 Fgf12 H2-Q4
Prl3d3 Cr2 Cbln2 Cxcl13 Sema4d Tcam1 Jag1 Mup1 Tnfsf13 Il22b Igfbp5 Pdgfd Osgin1 Crh Sema3d C1qb Cd70 Ccl11 Tshb Prl2a1 Sema3g Edn2 Il36a Wnt1 Ang
Il17d Cd48 Ptn Ccl22 Ifnab Fasl Hgf Prl6a1 Tafa5 Tnfsf12 Ifna16 Apela Il13 Defb8 H2-T23 Nenf Psca Amh Kng1 Zp3 Areg Alkal2 Pf4 Fgf18 Wnt8b
Fgf9 Epgn Gh a Ly6g Tac2 Fgf1 Il7 Src Mill1 Esp23 Lypd6 Lypd6b Fgf3 Gal Dkk2 Retnlb Clu Npff Gpha2 Icam1 Sema5b Retnlg Prl7b1 Enho
Jak2 Stc1 Retn Calcb Icam2 Igsf1 Fgf4 Ifna11 Wnt3a Dll1 Nps Fgf11 Il17c Ang6 Lifr Prl2b1 Il3 Retnla Tac4 Esp38 Ifna15 Aimp1 Slit2 Crlf1 Kazald1
Gm13275 Sema7a Nppa Mstn Insl5 C1qtnf2 Dkk3 Wnt2 Ifna7 Wnt6 Inhbb Prl Bmp2 Fgf6 Xcl1 Pthlh Mif Icam4 Angpt1 Angpt2 Gphb5 Efna1 Prl2c2 Cxcl2 Esp15
Igfbp7 Prl3c1 Vegfc Il18 Defb3 Tgfb2 Itpripl1 Lynx1 Gkn1 Ifna2 Selplg Gm13283 Insl6 Cd72 Ltb Prl8a9 Grem2 Plau Prl4a1 Prl8a8 Penk F2rl2 Sema4a Shh Bmp6
H2-Q6 Nrxn3 Tgfa Lgals1 Ucn2 Ly6g2 Nbl1 Nampt Pvr Cxcl3 Prl2c5 Prl2c3 Tafa3 Il1f10 Lhb Grid2 Tafa1 Cxcl16 Iapp Ly6h Esp6 Nrxn1 S100a4 Mtrnr2l7 Gdf2
Fshb Tgfb1 Ifnk Cd80 Grid1 Esp4 Nppb C1qa Nectin4 Kitl Nectin2 F2 Il20 Esp3 Pdgfb Il22 Metrn Gcg Tafa2 Reg3a Ntf3 Bglap Pdcd1lg2 Esp34 Bmp8a
Sct H60c Wnt8a Oxt Il11 Bmp15 Chlsn Ifnb1 Gdf6 Hc P2ry1 Apoa2 Pde4d Cx3cl1 Il17f Ptprb Gas6 Ccn2 Ccl2 H2-D1 Apoe Nmb Insl3 Bmp10 Defb5
Il23a Ccl26 Il15 Avp Pdyn Clec2g Reln Spx Ostn Wfikkn1 Flrt2 Ifna1 Bglap2 Flt3l Fgl1 Agrp Il12b Defb14 Sema4c Fgf20 Sema3b Fbn2 Ccl4 Edn3 Galp
Dkk1 Cxcl9 Ifna12 Ccl20 Grp Vegfa Il36b Cxcl14 Gdnf Il1a Cd86 Ccn3 C1qtnf7 Erfe Cxcl1 Lyn Angptl3 Il19 Ly6g6d C1qtnf9 Ly6f Crhr2 Pomc Clec2f Defb33
Pdgfc Il17a Ppbp Ghrl Esp16 Prrt1 Lamc1 Adm Slurp1 Ifna9 Lefty2 Tnfsf14 Adcyap1 Ntf5 Ccl25 Il36rn Wnt10b Prl2c1 Fgf15 Sectm1a Metrnl Cga Ccl9 Lypd1 Gdf9
Adh7 Hmgb2 Clec11a Fst Fam3a Pspn Pdgfa Efna5 H2-Q1 Rln3 Ifna14 Park7 Nmu Cck Inhbe Nodal Nrg1 Prlh H2-Q7 Sema6c Ctsg Ucn Dut Fbn1 Ccl28
Cdk5 Eda Lrpap1 Ereg Npvf Cartpt Ccn5 Clec12b Defb7 Reg1 Tnfrsf14 Csf1 Prl8a1 Pmch Tmem35a Hdgf H2-M2 Rabep2 Agrn Dkk4 Gip Hbegf Spp1 Hspe1-rs1 Ucn3
Pate4 Fgf21 Wfikkn2 Fgf14 S100a7a C3 Hmgb1 Prl5a1 Ccl6 Vegfd Fam3b Cers1 Cxcl5 Ins1 Il4 Grem1 Apoa1 Mup20 Reg3g Cklf Lamb1 Wnt5a Igfbpl1 Eng Sema3f
Hspa8 Bag6 Gm13271 Ecrg4 Inha Pcsk9 Tgfb3 Lama1 Csf2 Cer1 Osm Prl7a2 Mrap Angptl8 Ly6c1 Nxnl1 Fam3d Angpt4 Pyy Uchl1 Gm13276 Prl7a1 Fbrs Cd40lg Trh
Esp1 Nrg3 Sema6d Egf Cxcl10 Il25 Icam5 Calca Nrtn Saa3 Sectm1b Pth H2-Q10 Ly6c2 Ccl7 Prl7c1 Ly6g6g Fgf23 Csf3 Ctf1 Ly6i Ifnl3 Vip Cntf Ins2
H2-M10.1 Esp24 Lgi1 Il9 Gdf10 Fgf17 Il16 Ngf Wnt10a Cort Ifne H2-Q2 Agt Il1rn Bdnf Sema4b Apob Ccl5 Lgals3 Ppy Fgf13 Sema3c Wnt9a Ccl8 Vgf
Ly6e Gpr15lg Hspa1a Fkbp1a Ifnl2 H60b Timp1 Izumo1 Sema5a Lif Fgf5 H2-M3 Tac1 Ccl27a Inhba Scg2 Fam3c Ly6a Raet1e Edn1 Qrfp Il12a Esp8 Gdf7 Flrt3
Clec2e C1qtnf12 Fgf7 Dgkq Bmp3 Mmrn1 Ang5 Mdk Tnfsf15 Fgf22 Bmp5 Ndp Clec2i Ccl12 Ghrh Bmp7 Mmrn2 Igf1 Il24 Esp18 Thpo Nppc Il31 Spdye4b Esp36
Prl7d1 Dand5 Prl3d1 Dll4 Ifna13 Fgf16 Clec2d Esp22 Reg3d Ramp3 Cripto Bmp4 H2-M10.2 Lep Ifna4 Ccl21a Lefty1 Ly6g6e Reg3b Alkal1 Gnrh1 Wnt3 Kng2 Clec12a Ccl17
Cntfr Ifna6 Ctf2 Clcf1 Il17b Fgf2 H2-M10.4 Gdf11 Hcrt Wnt11 Colec10 Wnt9b Il33 App Ccl3 Il10 Vegfb Crlf2 Ccl21b Sema4f Hamp Il6 Wnt5b Pnoc Sema6a
C1qc Sema4g Artn Prl3b1 Tnfsf4
